Organism: Homo sapiens
Source: Harmonizome dataset HMDB Metabolites of Enzymes
Set type: metabolite
Association: protein-metabolite associations by manual literature curation
Measurement: association by literature curation

Genes (34):
- APOA1 (apolipoprotein A1)
- APOA4 (apolipoprotein A4)
- APOA5 (apolipoprotein A5)
- APOB (apolipoprotein B)
- APOC3 (apolipoprotein C3)
- APOE (apolipoprotein E)
- CD36 (CD36 molecule (CD36 blood group))
- CEL (carboxyl ester lipase)
- CES1 (carboxylesterase 1)
- CETP (cholesteryl ester transfer protein)
- CPT1A (carnitine palmitoyltransferase 1A)
- CPT1B (carnitine palmitoyltransferase 1B)
- CPT2 (carnitine palmitoyltransferase 2)
- DGAT1 (diacylglycerol O-acyltransferase 1)
- DGAT2 (diacylglycerol O-acyltransferase 2)
- LIPA (lipase A, lysosomal acid type)
- LIPC (lipase C, hepatic type)
- LIPE (lipase E, hormone sensitive type)
- LIPF (lipase F, gastric type)
- LIPG (lipase G, endothelial type)
- LPL (lipoprotein lipase)
- MGLL (monoglyceride lipase)
- MOGAT1 (monoacylglycerol O-acyltransferase 1)
- MOGAT2 (monoacylglycerol O-acyltransferase 2)
- MOGAT3 (monoacylglycerol O-acyltransferase 3)
- MTTP (microsomal triglyceride transfer protein)
- P4HB (prolyl 4-hydroxylase subunit beta)
- PLB1 (phospholipase B1)
- PNLIP (pancreatic lipase)
- PNLIPRP1 (pancreatic lipase related protein 1)
- PNLIPRP2 (pancreatic lipase related protein 2 (gene/pseudogene))
- PNPLA3 (patatin like domain 3, 1-acylglycerol-3-phosphate O-acyltransferase)
- PNPLA4 (patatin like domain 4, phospholipase and triacylglycerol lipase)
- SLC27A1 (solute carrier family 27 member 1)

Gene list: TG(24:1(15Z)/18:1(11Z)/22:6(4Z,7Z,10Z,13Z,16Z,19Z))
Link: http://www.hmdb.ca/metabolites/HMDB52075
